Organism: Escherichia coli K-12 MG1655
Source: iModulonDB, dataset modulome
Method: independent component analysis of an RNA expression compendium
Expression variance explained: 0.28%

Member genes:
- aceB (b4014): malate synthase A [Coenzyme transport and metabolism]
- aceA (b4015): isocitrate lyase [Energy production and conversion]
- aceK (b4016): isocitrate dehydrogenase kinase/phosphatase [Nucleotide transport and metabolism]

iModulon: Glyoxylate iModulon
Regulator: Crp+ArcA+ppGpp+Cra+IclR+IHF
Function: Glyxoylate cycle; alternate to TCA cycle
Category: Energy Metabolism
Overlap with the known regulon: precision 100%, recall 100%
